Organism: Xenopus laevis
Source: Gene Ontology annotations
Aspect: molecular function
Evidence codes: IEA electronic annotation

Genes annotated directly: enables, IEA (4):
- poglut1.S (protein O-glucosyltransferase 1 S homeolog)
- xylt1.L
- xylt1.S
- xylt2.L

GO term: protein xylosyltransferase activity
Catalysis of the transfer of a beta-D-xylosyl residue from UDP-D-xylose to the serine hydroxyl group of an acceptor protein substrate.
Identifier: GO:0030158
Synonyms: peptide O-xylosyltransferase activity
Parent terms: is a UDP-xylosyltransferase activity; is a catalytic activity, acting on a protein
